PMC7753234-mmc1.xlsx-Down-regulated-Gene Symbol
Homo sapiens, Enrichr library Rummagene signatures

Study: PMC7753234
Set type: gene sets mined from supplementary tables of open-access papers
Resource: https://rummagene.com/

Labelled down (159):
AADAC, ABCA8, ACAT1, ACSM3, ADA, ADAM28, ADGRG2, ADH1A, ADH1B, ADH1C, AKR1B10, AKR1B15, AKR1C1, AKR1C2, AKR1C3, AKR1C4, AKR7A2, AKR7A3, AKR7L, ALDH1A1, ALDH3A1, ALDH6A1, ANXA10, APLP1, ATP4A,
ATP4B, AZGP1, B3GAT1, C5, CA2, CA9, CAPN9, CCKAR, CCKBR, CFD, CHGA, CHIA, CIRBP, CITED2, CKB, CKM, CKMT2, CLDN18, CLEC3B, CLU, COL2A1, CPA2, CTSE, CYB5R1, CYP2C18,
DGKD, DPT, DUOX1, DUOX2, ECI2, ELAPOR1, ENTREP1, EPB41L4B, ERO1B, ESRRG, ETNPPL, FA2H, FAM107A, FAM13A, FBP2, FGG, FMO5, FOLR1, FOS, FOSB, GHR, GKN1, GLUL, GPER1, GPRC5C,
GPX3, GSTA1, GSTA2, GSTA3, GSTA5, HADH, HBA1, HBA2, HBB, HBD, HDC, HIF1A, HOMER2, HPGD, IGFBP2, JCHAIN, JUN, KCNE2, KCNJ15, KCNJ16, KLF4, KLK11, LEPR, LIPF, LRRC17,
MAOA, MICALL1, MT1X, MT2A, MUC5AC, MUC6, MYOC, MYRF, NCAM1, NEDD4L, NIBAN1, NUCB2, P2RY14, PBLD, PCDH9, PDGFD, PDIA2, PGC, PIK3C2G, POU2AF1, PRKACB, PSCA, PTGER3, PTPRZ1, PXMP2,
RAP1GAP, RAP1GAP2, RCAN2, REG1A, REG1B, REG3A, REG3G, RNASE1, SCUBE2, SH3GL2, SLC16A7, SLC25A4, SLC28A2, SORBS2, SOSTDC1, SST, SULT1C2, TENT5A, TFF1, TFF2, TMEM100, TMPRSS2, UBL3, UGT2B10, UGT2B11,
UGT2B15, UGT2B17, UGT2B28, UGT2B4, UGT2B7, VEGFD, XK, XYLT2, ZBTB16
